Organism: Sus scrofa
Source: Gene Ontology annotations
Aspect: biological process
Evidence codes: IEA electronic annotation; IMP mutant phenotype

Genes annotated directly (4):
- ANXA2 (annexin A2): involved in, IMP PMID:25593157
- AXL (AXL receptor tyrosine kinase): involved in, IEA
- KPNA2 (karyopherin subunit alpha 2): involved in, IEA
- TYRO3 (TYRO3 protein tyrosine kinase): involved in, IEA

Further genes annotated to more specific terms (10):
- FMR1 (Fragile X messenger ribonucleoprotein 1)
- FURIN (furin, paired basic amino acid cleaving enzyme)
- P4HB (prolyl 4-hydroxylase subunit beta)
- SMPD1 (sphingomyelin phosphodiesterase 1)
- TMPRSS2 (transmembrane serine protease 2)
- TMPRSS4 (transmembrane serine protease 4)
- TRIM11 (tripartite motif containing 11)
- TRIM17 (tripartite motif containing 17)
- VPS37B (VPS37B subunit of ESCRT-I)
- VPS4A (vacuolar protein sorting 4 homolog A)

GO term: positive regulation of viral life cycle
Any process that activates or increases the frequency, rate or extent of viral life cycle.
Identifier: GO:1903902
Synonyms: up regulation of viral life cycle; up-regulation of viral life cycle; upregulation of viral life cycle
Parent terms: is a positive regulation of viral process; is a regulation of viral life cycle
Regulates: positively regulates viral life cycle
Child terms with annotated genes: positive regulation of viral entry into host cell (7); positive regulation of intracellular transport of viral material (1); positive regulation of viral budding via host ESCRT complex (2)
